# FXR2 (FMR1 autosomal homolog 2) (part 2 of 2)

Organism: Homo sapiens
Source: GTRD 20.06
Method: at least one ChIP-seq meta-cluster of the factor in the promoter, -1000 to +100 bp from the transcription start site

Bound genes, continued:
NIPAL2, AC084871.1, ARHGAP4, AKAP17A, GPR146, ACSL3, ACOT13, TM7SF3, ENSG00000272752, PIGV, ENSG00000245330, FBXO28, DCAF8, TDP2, SLC38A2, MLEC, ZNF213, MSANTD4, L1CAM, ZNF517, CDC42EP1, DCAF5, KRT15, ZNF630, ZNF211,
RPL7, ENSG00000260519, IFT74-AS1, MRPS24, CDC42SE1, PIGM, ANKRD13A, LOC105371773, RNU7-195P, COPS2, CPT2, NCDN, PDP2, QARS1, ZNF169, PIGA, ENSG00000229155, TRIM68, RAD50, LENG8-AS1, TRAF2, NDUFA13, C1orf159, CFAP221, ENSG00000224407,
IL6ST-DT, DUSP3, AC087521.3, FBXL14, ENSG00000258384, EIF3F, DUSP10, LUCAT1, AL513320.1, AL355001.2, AC010913.1, RBM43, ZNF546, DPF1, CLP1, DCP1A, BOP1, ALKBH3, LINC01910, RPLP1, ENSG00000255292, GATA4, MLPH, ENSG00000264920, ENSG00000148362,
KLLN, CENPT, TRMT10A, FAU, AC022150.2, SGPL1, ENSG00000271380, TYW1B, LOC388282, RPL22, ZNF519, SEC24C, LOC105371062, INSR, AL391262.1, RPL21P43, LZTS2, POLR1HASP, KRT7-AS, ATP5F1A, CREBBP, AL136982.7, PBRM1, ENSG00000258887, KSR1,
LPXN, STX1A, RAB40B, DEAF1, CCDC86, PRDM15, VPS26B, UBQLN1-AS1, SH2D3A, ZNF721, FIRRE, KMT2C, CHLSN, LINC02210, C11orf68, CPSF1, KBTBD2, ELP2, ENSG00000257345, MIEF1, RPGRIP1L, ARHGAP29, THADA, MRPS2, RPS15A,
C2CD2, GPR199P, ZNF367, ENSG00000227775, DMTF1-AS1, SVIL, GARRE1, TLE6, TFCP2, HSF1, PARK7, TRMT61A, ENSG00000258285, IL5RA, TTC21B, NFKBIB, ZNF304, ARRDC3, LINC01778, LRIG3, MARF1, UQCRQ, H2AZ2-DT, ARSG, LMAN2,
PACRG, ALOXE3, SNX17, USP3, AC114956.1, SCAMP2, SEMA3C, BATF, MIER1, ENSG00000244560, SP4, STIMATE, ENSG00000257433, NORAD, CDK11B, NDUFAF1, OLR1, ACOT7, N4BP1, METTL4, SLC36A1, ALAD, ZFP2, HABP4, FAM114A1,
RCE1, AC126763.1, UQCRB, ENSG00000270347, CTNNBL1, DNAJB1, RELCH, NGRN, SOCS3, MTND4LP24, CHCHD6, SNN, EXD1, AC127521.1, SNCAIP-AS3, AC012213.2, AC044849.1, NBPF25P, RBM4, HEATR5A, PSME1, STAP2, ENSG00000236352, PRRT1B, ENSG00000253695,
ENO1-AS1, ENSG00000233723, C8orf82, HABP2, ZC3H12A, OSBP, DEPTOR, AC007663.3, ENSG00000258173, WDR62, SH3BGRL2, ACVR1C, H3-3A, SND1-IT1, ENSG00000260735, OTUB2, ZSWIM7, AC013726.1, JARID2-AS1, LITAF, BICRA, POFUT2, ZNF697, AC138207.4, EP300,
SETMAR, UNC45A, KCTD2, DUT, KCNJ11, DNAJB12, KANSL1, TFRC, SIN3A, TRUB2, UFL1, ENSG00000214900, MIR3188, PSKH1, CLTB, LINC00967, ZBED11, ZNF691, ERLIN2, MED19, ZBTB38, GNG7, LONP1, AC074044.1, STT3A-AS1,
RBM12, EMC4, RFT1, RPS19P7, SLC38A9, EPSTI1, AC026458.2, ZSWIM4, RTN2, PLEC, ASPSCR1, APPL2, AMDHD2, GALNT8, GSN, ANKZF1, VPS13B, ATAD3B, C5orf22, RNF43, ZNFX1, SNRPA1, TMEM101, PCSK7, DYRK2,
PLPP3, MAML3, TNS1, LINC01392, ACVR1, ZNF765, MDN1, RPS23P3, MFN2, RAE1, C6orf132, CBLC, ZNF493, HAPSTR1, MTR, SMPD1, ENSG00000274430, ENSG00000272523, ATP10B, RNY3, CYP51A1, MTF2, NME1-NME2, ZNF333, AL161937.1,
CFAP69, TCF7L2, TMEM190, AFF4, RETNLB, GPATCH4, RASL11B, MAGOH, C10orf90, TSR3, SRF, TPD52, USP1, ENSG00000256407, DDX47, SNRPD2, ALG11, HMMR, PIGL, ELL2, EIF2S3P1, PRRT2, ENSG00000235549, SNUPN, PRPSAP1,
KLC1, PHB1, BLVRB, PER2, SLC12A9, WWC3, SLC22A23, ARID5A, NUP155, TMC1, PTRH1, ZFP14, FAAP24, PRDX2, TERF1, SEPHS1, ENSG00000223396, SNORD55, NKAIN1, ARPP21, GDF15, EHBP1L1, PPM1B, AC068473.5, ENSG00000265342,
TMEM147, SSR1, GAK, XNDC1N, SRP54, DNAJC7, LAMB3, B3GALT9, OXNAD1, YPEL5, ZNF565, NOL7, TLE4, RAD54L, SET, CCDC9, PLXNB2, MIR203A, CAMK2D, C16orf46, UNC5B, NAV3, FOSB, CEBPG, LOC284788,
SNF8, LOC100506235, CC2D1A, PIMREG, PGAP1, CUL2, AC007493.2, MAPK1, CDK12, GPRC5C, ENSG00000247199, YJU2B, NIN, PSIP1, VASP, NTN1, YWHAB, LOC124900430, SSU72-AS1, PCK2, ZNF335, TEDC1, DDX41, DMXL1, TMEM132A,
PTPN23, MRPL2, SNX29, RIMOC1, NUCKS1, ENSG00000249494, CCNG2, ENSG00000166848, ELOB, TGIF2-RAB5IF, LRRC57, RAB3D, NPHP3, CENPQ, LINC01010, KDM4B, AP1G2, ZSCAN16-AS1, MIGA1, GNAI2, YWHAE, LOC101929609, TMEM160, LDHB, MTND6P12,
CANX, KCTD7, RNU6-40P, NPHP1, EIF2AK3, EEF1B2, RPLP2, LINC01843, UNC13D, HTATIP2, ENSG00000245750, ACTN1-DT, GPANK1, KXD1, ENSG00000229582, PRPF6, ERN1, NDUFB11, BCAP31, ZNF770, LINC02014, ERLN, MIR3613, TMEM147-AS1, GSKIP,
AGBL3, CSRNP2, ENSG00000264772, MAP3K8, MTTP, QTRT1, WDHD1, NKD1, CAPN1, TIPIN, SNIP1, ARID1B, RPS8, LOC105369187, EFCAB13, TBC1D10B, MLX, NAA60, C5orf34, TMEM87A, CLUL1, COMMD6, ENSG00000275294, ENSG00000224322, NLE1,
AC008406.3, TMEM222, MTND2P33, LYRM4, BRD9, DDX55, SLCO2B1, CDCA2, ARL4A, DROSHA, ENSG00000258982, ENSG00000267140, VPS4B, NUP58, ZFHX4-AS1, PATZ1, AIRIM, TMEM87B, CNNM2, FO704657.1, ENSG00000207922, FAM187A, MIR4727, STAMBP, DOK1,
MEGF8, RBM28, ENSG00000223734, RNF138, EXTL3-AS1, UMPS, RUSF1-DT, RNF187, TMEM125, GTF2H3, EFEMP2, SUPV3L1, RBFOX2, TANGO2, CCDC159, DESI1, SLC39A9, SURF1, CYCS, SMG7-AS1, NOL6, HSPE1-MOB4, PIP5K1A, TMEM230, GNA11,
NOP56, WDR81, TPRG1L, NEDD4L, CCDC85C, ANKRD11, RNASEK-C17orf49, ZNF107, PPP1R12B, DZIP1L, SLC12A7, KHSRP, AC124067.2, RCCD1, UVRAG, ENSG00000259522, CEP57L1, DNAJC11, KPNA4, NIBAN2, UBE2A, PRR15L, CENPBD1P, MACROD1, AL590714.1,
ENSG00000255139, ENSG00000279491, ENSG00000228293, PIN1, ABCA1, SREBF2, PPP6C, ZNF273, ENSG00000224680, SEMA3B, IPO11, NDUFAF2, ENSG00000268858, ZNF213-AS1, ID1, DDX6, ENSG00000259349, ZFTRAF1, STX8, ZNF518A, TSSK3, ZNF155, HMGCL, RUVBL1, POLR1G,
ATF7, PUM1, AC103702.1, SOWAHB, ALG5, CCDC34, DBNL, ENSG00000275839, CWF19L1, PLEKHG1, MCM7, DHRS1, AC040904.1, DPP8, NVL, ARHGAP5, LINC01559, CNOT7, MTPAP, CDHR5, ENSG00000280717, TRIM28, SART1, CYTIP, RNF5,
NRBP1, ENSG00000198948, ZNF496, NDUFAF8, RAB4A-AS1, SMYD3, SYT7, SLC71A3P, YAP1, MSANTD2-AS1, DPM2, ZSCAN5A-AS1, RHOQ, PIEZO1, PBX2, BCL10, AL357314.1, GM2A, GCDH, ZNF3, AC013565.3, ERI3, FAUP4, NPHP3-ACAD11, BCAS3,
SPTSSA, MTIF3, ZNF33B, ANKRD50, SDE2, ATF4, PKD1P6, YIPF1, ORC3, HPS4, AMH, NFX1, RANBP9, CDC34, GDF9, ZC3H10, CYBC1, DXO, ATP5IF1, EEF2KMT, UBTF, LIAS, PSMA5P1, AC034198.2, ENSG00000229668,
ZNF433-AS1, GUSBP11, SPTSSB, PCAT19, WFDC3, AC022098.4, FAM149B1, RIPK2, FGF9, SEC23B, FAM86B3P, AGFG2, RPL21, ZFAND4, CLK1, ENSG00000064489, TRMT5, ASH2L, FAM24B, SMG8, CAPS2, ENSG00000280417, EPN3, CCDC146, CLK3,
RBM42, ADAMTS9-AS1, RRN3P1, ATF7IP2, PELP1-DT, TRMT10B, CALHM4, PICK1, PHF21A, SLC18B1, GALK2, RBM22, AP001599.1, RBBP8, TRPV3, ZNF808, NICN1, TRBV30, HDAC11, GLTP, ZCCHC10, PLAGL2, MIR548AW, ACOX3, FAM21EP,
EPS8, FLOT2, MED24, TSPO, TMUB2, PPP4R2, INO80C, TWNK, DDX46, FKBP5, RN7SL688P, ENSG00000267552, AC019254.1, THUMPD3-AS1, ZMYM2, LPAR2, ENTPD6, PTCD1, WHR1, SEC1P, DUS2, ZNF628, NEU1, COLEC11, ZNF316,
HEPH, BDH1, FMO1, LPCAT4, LIN37, SMARCAD1-DT, RPL38, ENSG00000224897, SNAI3-AS1, ENSG00000255552, CDC23, NDUFA11, UQCRC2, REPS1, BAZ1A-AS1, MYO9B, RELT, SLC35E1, AL627171.1, ENSG00000255198, GLO1, SNORA78, HBEGF, CTR9, ENSG00000258677,
AC125494.1, MAP3K1, MPI, APBA3, MIR4482, LINC02547, AP3S2, MLXIP, DLC1, PHTF2, PIERCE1, ZDHHC3, PNKD, FANK1-AS1, ENSG00000255513, ENSG00000279752, CNKSR3, IRGQ, PHF7, ENSG00000227177, AC074011.1, SPRTN, JADE3, LINC02889, SEPTIN7P2,
LAS1L, RANBP2, LURAP1L-AS1, PDXP-DT, ITGB1-DT, C1GALT1C1, TFF1, ZNF430, DRC3, C19orf25, AL672277.1, ENSG00000272645, ASTN2, DCAF16, PPEF1, ZNF747, HLA-V, FAM186A, ZNF503-AS2, RXYLT1, SIGIRR, LINC01409, SOCS3-DT, CYB5A, MGST3,
PARN, RUMY1, KRR1, TOP3B, LOC124902453, IQUB, TRIAP1, KIAA1143, SMC1A, GAS5, MTERF3, EDF1, CCDC3, RNU2-19P, SWI5, RELB, SLC11A2, PLD6, LRRC37A3, MPZL1, C1orf52, ENSG00000279048, KLF2, SYT8, LINC02253,
DSP, ARIH2, ZFAND2A, SRC, SEC24D, ENSG00000130703, TESC, FBXL18, RALGAPA1, APOH, ENSG00000253879, CYLD, GDPD3, NUTM1, ELF3, SPRY4, C4orf36, DNAAF1, SNX33, ACADVL, ENSG00000253125, FBXW7, FLJ30679, RPL13P5, COMMD2,
LRP6, ODR4, SUPT7L, GRN, SNRPA1-DT, NUFIP1, ENSG00000280140, GCC2-AS1, PDE8A, NPM3, SIRT2, CALM3, ZBTB41, JAK1, GPRC5A, WASHC2FP, AC007834.1, MED6, LARS2, PSME3, TRIOBP, ISG20, ENSG00000235159, BLOC1S5, TTC1,
AC079305.1, ENSG00000272916, TMC5-AS1, ARPC3, EFR3A, ANP32B, EFCAB6-DT, VTRNA1-1, MORF4L1, ATP5MF, CDYL, ENSG00000261071, KRT80, CEACAMP10, ZBTB26, ENSG00000283299, MRPL39, ILRUN, ATP6V0D1-DT, AC099541.1, ENSG00000144455, LAP3, FBXO38, ENSG00000259641, SNORD12C,
HNMT, RPL32P3, ARMCX6, TMEM50A, INCA1, AMN1-AS1, BRCA1, UBE2W, ACOT8, ABCA5, ZSWIM3, RPL23A, NFIB, UNC93B1, SPAG5, PPCDC, TBCCD1, SYAP1, LMBR1L, DNAH7, MSMB, AL353771.1, CAAP1, VAMP1, HSPD1,
UPP1, ENSG00000267001, ABITRAM, CPD, ENSG00000249262, TIMM44, SLC35H1, IP6K2, USP39, H2AC12, GTF2IP12, TAF11, FAM156A, LENG8, PPIL2, PTBP1, ABHD2, WWTR1-AS1, ENSG00000230530, ENSG00000229931, SYP, GSDME, GSTM4, FAM227B, FBXL9P,
TUBGCP3, ZNF598, ENSG00000259424, WDR75, R3HDML-AS1, AIG1, NSMF, MRM3, CPNE7, CDC16, NTAQ1, DENND1B, VPS50, ZBTB37, ADD3, RFC1, LOC124903956, TXNDC16, AL109976.1, LOC112268136, RN7SL832P, WSB2, R3HDM2, ATP6V0A2, RARB,
OVOL2, USP19, AC005256.1, LINC01770, EFTUD2, ZNF576, B3GNT3, ZFAS1, TBP, ODAD3, OLFM2, VPS8, UPF3A, H4C11, UBE2F-SCLY, CEP55, SLC38A8, SPTY2D1, PHKB, IPO13, SACM1L, AC134772.1, NOC4L, R3HCC1, RGS3,
AC119677.1, LINC01605, HAMP, AGK-DT, NRP1, CBX5, XAB2, ENSG00000280893, ANP32E, IMMT, PUS7, ENSG00000273432, ATP5MF-PTCD1, IQANK1, RAD51AP1, EDC3, CNGA4, MIR3189, SORBS2, CCDC142, ROR1, SEC22B, RBM47, ENSG00000250349, LTBP4,
KCTD20, IFT25, ERCC1, ENSG00000279742, CHMP4B, ZBED8L, TMEM191A, MMUT, ENSG00000225264, SLC4A1AP, AC019193.2, AHNAK2, NBPF14, PLXNB3, KMT5B, SEC61G, AL109945.1, NOL10, ZNF460-AS1, PYURF, BICRA-AS2, CAP2, ZNF833P, COL4A3, HPS1,
SCYL1, GABARAPL1, MVB12A, FBH1, ENSG00000188185, AC093503.1, TREX2, RPS6KA5, PMM1, ENSG00000275468, GRB2, PRSS16, DNAH2, SLC35B1, ZBTB7C, INTS12, LOC124900275, TCF7, PLA2G2E, PCDH1, AL121790.2, TEX10, TLE1-DT, MZF1, C9orf72,
TAB1, ATOSB, SNX10, LOC100652758, ETFRF1, THBS4, ENSG00000261427, PIGC, ENSG00000237054, ENSG00000152926, UBQLN1, UBE2E1, SVIL-AS1, KCNIP2, NCK1, RTL6, KIF15, UCP2, REXO2, ENSG00000260565, SRP68, MAPKAPK5, WRAP53, MIR22HG, ALDOC,
ENSG00000267740, RNVU1-4, SLC9A3-OT1, KLF2-DT, SLC1A5, MKRN3, EIF3E, AL513211.1, SEPTIN8, SOCS7, ENSG00000228327, SMARCE1, TNS2-AS1, EPN2, CD24, RUFY2, NUP93, STXBP1, NOL4L, ATAD3A, ZNF385B, KLHL25, LTBR, FAM13B, DHDDS,
EEF1AKMT3, PIGO-AS1, ECI2-DT, UQCRC1, SPTLC1, ZMPSTE24, HSPE1, KIF22, RNVU1-31, EIF2AK3-DT, C19orf81, LOC105372988, PTDSS1, ENSG00000261242, ARID4B, SORBS3, MTRES1, STIMATE-MUSTN1, PRKAG1, LYPLAL1, USP27X, CAMSAP2, TCF19, U2AF2, CES2,
MIR4479, ENSG00000260443, JUND, ATP7B, SERHL, HIVEP1, RN7SL738P, KMT5C, ENSG00000269590, HIKESHI, NUP85, ENSG00000254762, ARSD, SLC16A4, SURF2, VPS13B-DT, UTP3, ENSG00000269473, AC009133.4, RNF213-AS1, ENSG00000249209, TPM4, CIDECP1, BYSL, EIF3H,
GAB1, LETMD1, IKZF4, ENSG00000228791, CDC50A, NR1D2, TMEM143, CATSPERD, PLOD1, NCAPG, ENSG00000279016, EMC2, GPCPD1, ABCF2, STUB1, DHPS, TRAV32, XRCC3, P4HB, ZNF48, TGILR, CD81-AS1, CD46, LBH, KIFC3,
KIF1C, PFAS, ENSG00000214439, DNAJB4, OAS3, MIR4503, SCNN1A, MIR320A, KMT2E, ENSG00000251312, MRPL34, MAP2K3, MSI2, REL, CACNA2D4, AC084018.1, SRRM5, CPTP, AP005137.2, GPS2, POLR1F, AREL1, RN7SL2, RPL9, ENSG00000240875,
NLRC5, CANT1, TUBA1C, GLYCTK, SLC25A45, UBXN6, Z82244.2, SNORD58B, SEC14L2, FLAD1, AL355075.3, PRR12, GTF2IRD1P1, OR2Q1P, CISH, SPACA9, NDOR1, EDA, AC027307.1, SAMD4A, LAMA3, ENSG00000270889, ENSG00000225760, PGAM1, RPL10A,
KDF1, EXOSC5, H3C10, NSUN4, ENSG00000244167, CELSR3, ZBTB14, LINC01101, ZNF236-DT, RTEL1, GABARAP, KAT6A, ENSG00000261863, ENSG00000233547, LSM14B, PRMT9, AC020765.2, KATNBL1, SLC7A8, ENSG00000259943, SRGAP3, STX4, AC083880.1, NUDT16, HMGB2,
PRPF40B, MROH7-TTC4, CYFIP1, ENSG00000141858, LINC01028, CFDP1, C1D, RAB3A, ENSG00000260475, WEE2-AS1, TRAK2, EEIG2, AC004233.1, MIR5091, TEX12, SKA2, LOC124904917, SLC28A2-AS1, GFM2, ADAMTSL5, MRPL44, NATD1, SRGAP2, BCO2, AC023137.1,
LIN7C, SLC44A3-AS1, COIL, LSM1, FDXACB1, RNU6-1276P, ST3GAL5, VDAC2, CAPG, ENSG00000277602, SYNGAP1, DLAT, EXT1, MTERF1, C19orf12, ADCY7, GNRHR2, KRABD5, TM9SF3, ENSG00000257839, PHF23, GGPS1, YME1L1, HNRNPUL2, PINX1,
PCYOX1, IL15, AL138760.1, RUSC1, OGT, PRKACA, RNF185, ENSG00000237722, AL451085.1, ZNF503, AL365356.4, RANBP6, UBE2L3, ZNF573, RUVBL2, MAP3K12, CD55, IGSF9, ILF2, ENSG00000279283, MVD, NUP98, ENSG00000274760, TECR, LOC124900339,
MED4, ENSG00000229473, UQCC4, S100A4, TMEM41A, RND3, CTSE, NBN, SNRK, CA13, C4BPB, DSG1-AS1, AC005759.1, AKR1B1, FAF1, FAM131A, ATP11A, AL132712.1, PLXNA2, ULK4, MGAT1, SPPL2B, L3HYPDH, MIR1205, ANKRD10,
LIF-AS1, YARS2, UTRN, BAD, ADH4, ENSG00000100101, FAM13A, CDKN2B-AS1, HSPBP1, CASZ1, HAGH, EMP1, DRAP1, ECT2, GATAD2A, SLC8A2, GK, TXN2, ENTREP3, DGCR6L, SH3BP4, AL589990.1, ENSG00000263585, CHN2, ITFG1,
MACC1, CLEC4OP, BORCS7, ANKRD17, NBPF3, GALNT10, DUS3L, RNASEK, TMEM209, TRAPPC1, TAF15, GKAP1, PIK3C3, AC009088.3, ARMC10, ENSG00000273340, LOC105370024, GHITM, TUBG2, FAM107B, ZNF691-DT, KCNAB1, LDHA, NOP10, SMARCAD1,
TIPE1, NARF, PXMP2, SDC4, PRMT1, LOC102723834, STAU1, TRAP1, RDH10-AS1, ZDHHC7, ENSG00000124224, GSDMD, PUS1, RMC1, MTO1, PATL2, KANK2, ZNF440, MEX3C, LRRC23, METTL15, POLN, PRKCH, EFCAB7, MCRIP2,
VIM-AS1, NIPSNAP2, CLDN14-AS1, SLC16A3, TBC1D13, CDC26, FLNA, PAQR3, AAMP, AHSA1, ARAP2, VPS26C, RNF44, COQ4, ZNF77, GRK6, ANKRD35, DIABLO, ATP9B, ENSG00000228917, ATP5PB, AMN1, LIFR-AS1, CYB5R4, ADNP,
ID2-AS1, ZNF174, ATAD2, FOSL1, ADAT3, ENSG00000260806, RESF1, ARAP1, COPS7B, DBP, DPH6, POC5, LOC105370047, AF233439.2, CHP1, RAP2A, HM13, CYB5R5, CARMIL1, FAM120A, AC092675.1, FAM199X, GPR137C, KARS1, PMVK,
ENSG00000283352, CPVL, TMED5, ENSG00000279605, DKK1, PRR5L, RPTOR, CGN, ENSG00000251161, SIK2, DDX18, TRIM8, TMED1, APEX2, RPS29P20, NHEJ1, UHRF2, DLST, LONRF1, B4GALT7, DNAH11, MELK, MTX1, EOGT, MTG2,
ENSG00000261002, RIC1, OAZ3, ANO9, CDCA4, CYP20A1, RBM10, ENSG00000226046, AC104823.1, COPE, FAT1, HOOK2, AC068413.1, ERH, DNAI7, IKBKE, ENSG00000270084, RAD9B, SYNGR4, CDH15, TNIP2, PEX3, ABAT, MLLT1, ENSG00000255073,
RPS6KL1, PSTK, ZNF593, ENSG00000270316, RPL17, BORCS8, AP3D1, CUL3, ZSCAN10, EXOC4, UCA1, SCARB1, SLC25A28, NFIL3, CLDN6, ZNF782, AP4M1, RRP1, BRWD1, PSMD12, LINC01124, LINC01589, DPH7, INIP, GPX5,
MAPK1IP1L, ENSG00000279809, TTLL3, PIGO, FPR1, KPNA7, SORD2P, AC010319.3, ZSCAN21, GFUS, RNF8, SPRYD4, RNASEH2A, MAB21L4, ARAF, KRTAP2-4, GCC1, ALKBH7, AC123595.2, LCA5L, VIL1, ZSCAN30, CTNNA1-AS1, TOP2B, RPS7,
CDKN2C, ERICH6-AS1, RC3H2, PAK1, AL451042.1, GAR1, SCO2, SAT2, EXO1, FASTKD3, FUT8, MAP3K9, DNTTIP2, NCBP2, SRSF11, WDR11-DT, BCLAF1, MIR6821, N4BP2, BCL2L2-PABPN1, QRICH1, ENSG00000228288, AC027644.3, SSTR5-AS1, H4C12,
TRIP13, TMEM105, JUP, IL17RD, FGF22, CFAP52, MAP2K6, BAP1, EHD1, SNX13, FAM131B-AS2, SUPT20H, NFATC4, THUMPD1, ZC3H3, WDPCP, ELF1, PMCH, AL603832.1, LIMK1, SNRPB, PDE4C, TENM3, ORC5, AHCYL2,
NR3C1, PPP2R5B, CFAP68, PFKFB2, RRM1, SYS1, LRRC14, RCOR3, SULT2B1, LRIG1, HYKK, PFKM, LMO7, PEX5, NFKBIZ, TMEM69, IFT38, PITPNA, CNOT2, POU2AF1, PNPLA4, NUDCD2, LRWD1, IL10RB, TMA7,
MFAP3, PIWIL2, CYP51A1-AS1, ENSG00000229143, METTL25, ENSG00000259296, AP4S1, PGAP2, PRRG1, LINC02266, UQCC6, PPP5D1P, RECQL5, BICDL1, ZDHHC9, IL1RAP, ING4, AP4B1-AS1, TRIM15, ENSG00000230612, GUK1, PALLD, TSSK6, IST1, ZKSCAN5,
CCDC163, ASPG, GAN, NUDT5, TMBIM1, MIA3, AC010997.3, AP003064.2, DDX1, PPP1R2, ADAMTS6, RFC4, LINC03011, AC024267.6, C1orf53, LINC00862, ZNF561-AS1, LEMD1, ELL, WDR18, PIH1D2, SH3KBP1, HSDL1, SPRYD3, IQGAP2,
MIR5684, ENSG00000267653, RFXAP, ENSG00000188002, PEAK1, PBX4, RPL5P7, WEE1, ENSG00000268400, RIMKLB, ATXN3, ZW10, MMACHC, ENSG00000206828, ELOVL6, CCNL2, COPS8, JPX, MTMR12, ANAPC2, ZNF57, FAM3B, ENSG00000260778, SLC12A9-AS1, DDX56,
USP16, C19orf38, CLIP4, SMUG1, TBC1D25, SPAG8, SRPK2, ERCC8, INTS1, LINC01944, AK7, KDM5C, PPAN, RBMX, C15orf40, F3, IKBKG, SLC30A6, NRXN2, BCAS2, SLC41A1, ARHGEF3, WARS2, NONO, AC011445.2,
MED20, TXNDC5, LINC00161, CSNK2B, TIMM13, PEX11B, WDR4, NCK2, RNA5SP373, WDR59, SLC25A6, HECW2-AS1, COPS8-DT, RN7SL592P, ITGB3BP, PSMA6, FBXW2, TCF3, ARL5A, SLC2A4, C19orf53, PAM, GSTO2, CNOT6L, ZNF510,
TRIM32, MIR3180-4, HES4, PIGN, PPP1R16A, SF3B3, MIR3143, SPHK2, AC015795.1, LOC102546299, XRCC2, ENSG00000236269, ZER1, GAR1-DT, ENSG00000225506, KANK3, CRY2, VPS52, ENSG00000283590, ENSG00000260233, POLR2F-AS1, MPIG6B, CAMK2N1, CEP162, NCAPD3,
BAZ1B, AC005908.2, ATXN7L1, NCOA3, NDE1, BBOX1, HEMK2, MTND2P25, HYAL2, KRT7, FRG1HP, LIN7B, STRAP, SMAD6, ENSG00000260328, TRIM29, AC096920.1, FAM86C1P, CNDP2, CNIH3, LAMTOR4, ZNF774, HDHD3, SLC12A8, REV1,
MAD2L2, ADPGK, FTH1, SPATS2L, DENND6B, CHMP1B, APTX, LGR5, KIF18B, BICD2, UBR4, NR2F2, TENT5B, ENSG00000262879, AC008735.2, CACYBP, UVSSA, IFNAR2, CSNK1E, FCF1, LINC02652, MRPL47, HDAC2, HPRT1, KAT14,
PPM1N, RWDD1, ENSG00000256632, RBBP8NL, SNHG17, COLCA1, POU2F3, KIAA0232, MIR4757, FRMD6, EDC4, AL022318.1, ZMYND8, IRF7, THAP2, ENSG00000249773, TMT1A, AC145207.2, IGF2R, KIAA1586, ATP5F1E, XRN2, TRIM2, MBOAT2, COG4,
C22orf39, CDH11, MAP4K3, SUSD6, CRTC1, CMKLR2, DHX15, DOLPP1, CAPZB, ESYT1, TPPP, AL031665.2, WASHC5, VIM, DNAAF10, AD000671.3, APPBP2, ENO1, STUB1-DT, ENSG00000272192, KIAA2012, ISY1, ENSG00000263884, POU2AF3, EVA1A-AS,
NEK10, ENSG00000230521, WWC2-AS1, BTG1, CWC25, CTNNB1, CNTRL, SDR16C5, SLCO5A1-AS1, HPSE, SYCN, KDELR1, RTRAF, IPO4, WDR77, ENGASE, C11orf52, AC008686.1, UBE2V2, AL139120.1, RFXANK, MAK16, MAP4K3-DT, NSA2, ENSG00000223653,
BAHD1, FOXP4-AS1, LRRC37A5P, B4GALT4, DERA, CCDC59, DMTF1, SLC16A6, STX2, NRAV, PALD1, BTBD2, VWA8-AS1, TMEM260, CTDSP2, ACP2, GOLGA3, GTF2E1, FOXK2, MAFK, ENSG00000223745, SFMBT1, EGLN3, ENSG00000272994, ABCC5-AS1,
DPH3, RAET1K, TMCC3, DTL, CA11, AQR, ATP1B3, CEBPB-AS1, EPHB3, CTNNA1, PTK2B, RIT1, SPATS2, PSME4, PSME2, RPL4, ZNF724, COX16, DIAPH3, MIR4638, FGA, LINC02901, ENSG00000261227, LOC105369167, KIFC2,
GPALPP1, ENSG00000279306, SYT12, NCAPH, KRTAP5-AS1, PTPN11, ADA, ACLY, POLR1H, ZDHHC5, ZNF511-PRAP1, LOC105371083, MYEOV, NEMP1, AL160313.1, SMARCA2, CENPS, MTMR14, ECE1, ORMDL3, RPL17-C18orf32, EED, RASGRP3, GBA1LP, UFSP2,
RNF225, ARRB1, BOD1L1, ITGA1, RPL29, ZSCAN20, NARF-AS2, LINC00898, LINC00174, EDN1, B4GALT3, AC069213.1, LINC00112, PARP2, ARHGEF39, ARHGAP21, GSTO1, CLIC4, CLNK, ACTN1, DNMT1, NR1H2, AC008507.2, COX19, UGCG,
DLGAP4, LOC100131496, MRPL13, SRRD, CKAP2, H1-0, KLHL20, KPTN, AC104695.4, CELF1, ENSG00000260285, LSM14A, ENSG00000232504, CRABP2, CLASRP, CDON, IGSF8, NKAPD1, CCNH, SORBS1, TACC1, SLC24A1, ZNF506, MSLN, CCHCR1,
CFAP65-AS1, LDC1P, IMMP2L, RPS17P6, MTREX, KIF21B, DPEP1, ILRUN-AS1, SLC20A1, SAP30L-AS1, ABCE1, CEP20, TEX15, AC073508.3, CSP2, TCERG1, ARRDC3-AS1, MANCR, ABCA10, SLC30A5, FAM91A1, FBXL19, TJP3, COPS6, IDH3B,
CPSF4, GSTCD, LOC392266, ENSG00000261635, ENSG00000268133, RPLP2P4, TEF, UBAC1, LHFPL1, AC020978.4, SLC45A4, MISP, CFAP20, ZCCHC2, ENSG00000231409, MINCR, LRRC3, SLC44A2, RGS20, PDE6D, FBXL19-AS1, SIVA1, NR6A1, MTRR, AK8,
LYPLAL1-DT, DYNLL1, LINC02352, ENSG00000133961, ZNF805, ATRX, ENSG00000233117, FAAP20, FBXW9, SIRAL2, RNU6-107P, AQP5, POLR2K, RN7SL525P, LINC02028, MSL3P1, UQCRB-AS1, SLC39A6, RPL7A, RCBTB1, FEZ2, RBL2, C16orf95-DT, IL5, CELSR1,
PDE7A, DGAT2, NUS1, SLC39A11, ZBTB34, TTC31, DNAJC25-GNG10, ENSG00000262001, PDLIM5, LOC105372430, ADAP1, TNFAIP2, TMEM203, ENSG00000249776, FCHO1, RPL13A, MRPL9, PDPK1, LRRC3-DT, STON2, DDX49, RBBP6, GLRX2, ALG10, ATXN10,
DTWD1, THOC1, RARS1, TCFL5, ZNF830, VWA8, ENSG00000111671, AGRN, EBNA1BP2, CRBN, METTL26, TMEM168, PRPF4, BIRC5, UROD, BCL7B, NDUFV3, ARPC5L, MTCH2, ENSG00000244573, GALNS, MIR3181, MEF2C, CEACAM16-AS1, COQ10A,
LSS, ENSG00000259843, MTURN, CHAMP1, ENSG00000272562, DDX19B, ADGRE3, LINC01972
